Organism: Homo sapiens
Source: Enrichr library Rummagene kinases
Set type: gene sets mined from supplementary tables of open-access papers
Resource: https://rummagene.com/

Genes (262):
SAFB2, KHSRP, RPRD2, EIF4EBP2, TOP1, TJP1, APAF1, CCDC6, FBN2, ANKHD1, PNRC2, IPPK, WBP2, NDUFA3, ATP11C, CNN2, STK4, ZNF286A, CSNK1G1, PDE4B, SIRPA, NEU1, LIMK2, CIPC, SH3PXD2A,
PPP1CB, NRGN, ATP6V1B2, LHFPL2, WBP4, HMGN2, LAMP1, TRIOBP, CCND1, PTP4A2, BTAF1, ALG6, SPRY2, GLYR1, CDC23, ZC4H2, TJP2, MARCKS, CA2, GLCE, DCBLD2, HDAC7, ANKHD1-EIF4EBP3, WHAMM, MAP4K4,
LIN28B, TGIF1, BET1, MIDN, IDH1, BCL9L, GCNT2, NEK6, MDFIC, GPBP1, CDC40, OXSR1, EPS15, ASXL1, STX12, NUFIP2, ANXA2P2, ZNF655, OTUB1, OBI1, LASP1, COL4A1, YOD1, DHRS11, NEK7,
PRDM1, NCBP1, TMEM131L, FLNB, ELF4, ADGRL2, ANXA2, NEDD4, CREBZF, TPST1, TNFAIP3, CPEB4, ATP6V1E1, CHUK, MRPL50, DCP2, HNRNPU, HSP90B1, SS18L2, CIB2, FOXO4, KLHL5, GOLPH3L, USP53, PRKCSH,
PRDX3, ATXN7L3B, MPP2, HOXB4, WTAP, PLPBP, SYS1, VRK3, BLCAP, SFRP1, NTS, FAM117B, GJA1, SATB2, MTF1, ETNK1, SGK1, FBXO11, BNIP3L, CMIP, ZBTB34, ZNF395, KMT5A, HMGB2, CHD7,
RAI14, FNBP1L, TRIB1, TRRAP, PNMA8A, ALDH1A2, RBL2, MTMR9, MYL12B, IRF1, GNPDA1, SNX5, LGALS8, HOOK2, RPIA, NUAK1, SEC14L1, MYL12A, LBR, LRCH2, CTSC, ZNF697, TUSC2, SMS, THAP12,
ATRN, CLDN12, TMEM38B, CHST7, NPEPPS, NUP50, BICD2, ELL2, TMEM263, POM121, PTGER4, NFIX, NEMP1, POM121C, TXNRD1, NACC2, USP46, CEP20, CAB39, LPAR1, SNRPC, CYBRD1, RBM47, CPOX, PNMA1,
FOXK1, AKAP12, VTI1B, PDIA6, PKP4, ZC3H12C, CEP63, MCFD2, PKDCC, TMEM109, TENT5A, RRAS2, DLX1, TNPO1, VCP, CPSF4, FAM234B, PALS1, DUSP5, ELF2, SLC7A1, PREB, MAP7D1, POM121B, ISCA2,
RCN1, CTDSPL, RBM25, WDR33, ELOA, ATP6V1C1, DNAJC12, NT5DC3, SLC1A3, PAK2, RBPMS2, YES1, MARCKSL1, LPP, E2F6, EBF1, SNX27, HSPA12A, SMARCC1, UVRAG, PRMT6, PFKFB4, NUAK2, CASP7, GXYLT1,
TMED5, TMEM101, ANKRD50, STARD3NL, KCNK5, IPO5, PPM1K, GLS, UBL3, MAP3K20, CCM2, DDAH1, WDR37, FAM107B, FKBP5, TMOD1, MTMR10, FUT4, ZNF286B, INTS6, CFDP1, SPOPL, STK35, SPRING1, TIA1,
CILK1, AUH, SEC23IP, CFL2, AMMECR1, HS6ST2, ERLIN2, HSP90B2P, SAFB, TLCD5, M6PR, RAB8B

Set: PMC4488756-Table2.CSV--ADRBK1 GRK2
Study: PMC4488756
